Gene list: endoderm development (GO:0007492)
Species: Danio rerio
Database: FishEnrichr library GO Biological Process GeneRIF
Set type: genes linked to the term through PubMed papers that mention both

Genes (18):
net1, jag2b, ndr2, ndr1, 192346, nanog, eaf2, cdh2, lft2, smad2, tdgf1, eaf1, wnt4, apela, lft1, foxi1, cxcr4a, jag1b
